Gene set: MP_ABNORMAL_CALCANEUM_MORPHOLOGY
Species: Mus musculus
Database: MSigDB 2026.2.Mm, Mammalian Phenotype Ontology
Description: any structural anomaly of the largest quadrangular bone at the back of the tarsus; it forms the heel or hock and articulates with the talus above it
Exact source: MP:0009728

Members (7):
Bmpr1b Fmn1 Hottip Hoxa11 Ids Sox11 Tent5a
